Phenotype: decreased level of cell separation after cytokinesis gene mRNA during vegetative growth
Species: Schizosaccharomyces pombe
Database: PomBase single-locus phenotype annotations
Description: A cell phenotype observed in the vegetative growth phase of the life cycle in which the amount of one or more cell separation after cytokinesis RNAs measured in a cell is lower than normal (i.e. lower than observed in wild-type cells). Cell separation after cytokinesis RNAs are transcribed from genes whose products are involved in cell separation after cytokinesis.
Identifier: FYPO:0004903
Synonyms: decreased level of cell separation after cytokinesis gene RNA during vegetative growth; decreased level of cell separation after cytokinesis gene transcripts during vegetative growth; reduced level of cell separation after cytokinesis gene mRNA during vegetative growth
Parent terms: is a decreased RNA level during vegetative growth

Genes whose perturbation gives this phenotype (9):
- ell1 (RNA polymerase II transcription elongation factor Ell1): ell1delta (deletion, transcript expression level) PMID:30102332
- spt7 (SAGA complex bromodomain subunit Spt7): spt7delta (deletion, transcript expression level) PMID:25015293
- rpb7 (DNA-directed RNA polymerase II subunit Rpb7): rpb7+ (wild_type, Knockdown, microscopy) PMID:25530312
- eaf1 (RNA polymerase II transcription elongation factor Eaf1): eaf1delta (deletion, transcript expression level) PMID:30102332
- spt20 (SAGA complex subunit Spt20): spt20delta (deletion, transcript expression level) PMID:25015293
- pmh1 (transcription factor TFIIK complex ubiquitin-protein ligase E3 subunit, Pmh1): pmh1-26 (amino_acid_mutation, Not assayed or wild type, transcript expression level) PMID:15829570
- mcs6 (transcription factor TFIIH associated cyclin-dependent protein kinase Mcs6): mcs6-ts1 (unknown, Not assayed or wild type, transcript expression level) PMID:15829570
- spt8 (SAGA complex subunit Spt8): spt8delta (deletion, transcript expression level) PMID:25015293
- ebp1 (protein Ebp1): ebp1delta (deletion, transcript expression level) PMID:30102332
